Organism: Homo sapiens
Source: Harmonizome dataset Pathway Commons Protein-Protein Interactions
Set type: interacting protein
Association: protein-protein associations from low-throughput or high-throughput protein-protein interaction data
Measurement: association by data aggregation

Genes (17):
PIM2, UBC, ASCC2, LIMCH1, SPG21, GABPA, NADSYN1, HNF4A, LNX1, NRF1, NUDT18, IRF2BP2, SLC25A6, SLC27A6, PRRC1, NIF3L1, GANAB

Gene list: CUTC
cutC copper transporter. Members of the CUT family of copper transporters are associated with copper homeostasis and are involved in the uptake, storage, delivery, and efflux of copper (Gupta et al., 1995 [PubMed 7635807]; Li et al., 2005 [PubMed 16182249]).[supplied by OMIM, Mar 2008] (NCBI Entrez Gene Database, 51076)
Link: http://www.ncbi.nlm.nih.gov/gene/51076
